Cell type: Monocyte Myeloid-derived suppressor cell (M-MDSC), Bone marrow
Species: Homo sapiens
Database: CellMarker 2.0
Papers: Long Non-coding RNAs: Regulators of the Activity of Myeloid-Derived Suppressor Cells. Frontiers in immunology 2019 (PMID 31404149)
Tissue: Bone marrow
Condition: normal

Marker genes (3):
- CD14 (CD14 molecule): review (PMID 31404149)
- CD33 (CD33 molecule): review (PMID 31404149)
- ITGAM (integrin subunit alpha M): review (PMID 31404149)
